Cell type: Systemic–venous endothelial cell, Lung
Species: Mus musculus
Database: CellMarker 2.0
Papers: Integrated Single-Cell Atlas of Endothelial Cells of the Human Lung. Circulation 2021 (PMID 34030460)
Tissue: Lung
Condition: normal

Marker genes (2):
- Col15a1 (collagen, type XV, alpha 1): experiment (PMID 34030460)
- Vwa1 (von Willebrand factor A domain containing 1): experiment (PMID 34030460)
